Organism: Mus musculus
Source: CellMarker 2.0
Tissue: Brain
Condition: normal

Marker genes (1):
- S100a6 (S100 calcium binding protein A6 (calcyclin)): experiment (PMID 24115312)

Cell type: Astrocyte precursor cell, Brain
Papers: S100A6 (calcyclin) is a novel marker of neural stem cells and astrocyte precursors in the subgranular zone of the adult mouse hippocampus. Hippocampus 2013 (PMID 24115312)
